GO term: glycinergic synapse
Species: Homo sapiens
Database: Gene Ontology annotations
Description: A synapse that uses glycine as a neurotransmitter.
Identifier: GO:0098690
Parent terms: is a synapse
Aspect: cellular component
Evidence codes: IBA biological aspect of ancestor; IEA electronic annotation; NAS non-traceable author statement

Genes annotated directly (4):
- GLRA3 (glycine receptor alpha 3): is active in, IBA; IEA | located in, NAS PMID:35526563
- GLRA1 (glycine receptor alpha 1): is active in, IBA; IEA | located in, NAS PMID:35526563
- GLRB (glycine receptor beta): is active in, IBA; IEA | located in, NAS PMID:35526563
- GLRA2 (glycine receptor alpha 2): is active in, IBA; IEA | located in, NAS PMID:35526563

Genes annotated directly: is active in, IEA (5):
- GPHN (gephyrin)
- IQSEC3 (IQ motif and Sec7 domain ArfGEF 3)
- ITGB3 (integrin subunit beta 3)
- NLGN2 (neuroligin 2)
- NPPA (natriuretic peptide A)

Complexes and other annotated entities (3):
- Glycine receptor complex, GLRA3-GLRB: located in, NAS PMID:35526563
- Glycine receptor complex, GLRA1-GLRB: located in, NAS PMID:35526563
- Glycine receptor complex, GLRA2-GLRB: located in, NAS PMID:35526563
